# transferrin

Organism: Homo sapiens
Source: Harmonizome dataset GAD Gene-Disease Associations
Set type: disease
Association: gene-disease associations curated from genetic association studies
Measurement: genetic association by data aggregation from genome-wide association and other genetic association studies

Genes (10):
- TMPRSS6 (transmembrane serine protease 6)
- HFE (homeostatic iron regulator)
- GHR (growth hormone receptor)
- LUZP2 (leucine zipper protein 2)
- BTN1A1 (butyrophilin subfamily 1 member A1)
- SLC17A1 (solute carrier family 17 member 1)
- KLHL13 (kelch like family member 13)
- SRPRB (SRP receptor subunit beta)
- CARMIL1 (capping protein regulator and myosin 1 linker 1)
- TF (transferrin)
